Organism: Mus musculus
Source: CellMarker 2.0
Tissue: Retina
Condition: normal

Marker genes (12):
- Pdzk1ip1 (PDZK1 interacting protein 1): single-cell sequencing (PMID 30018341)
- Lmo7 (LIM domain only 7): single-cell sequencing (PMID 30018341)
- Vit (vitrin): single-cell sequencing (PMID 30018341)
- Tmem184a (transmembrane protein 184a): single-cell sequencing (PMID 30018341)
- Ntf3 (neurotrophin 3): single-cell sequencing (PMID 30018341)
- Thbd (thrombomodulin): single-cell sequencing (PMID 30018341)
- Gfra3 (glial cell line derived neurotrophic factor family receptor alpha 3): single-cell sequencing (PMID 30018341)
- Boc (BOC cell adhesion associated, oncogene regulated): single-cell sequencing (PMID 30018341)
- Atp2a1 (ATPase, Ca++ transporting, cardiac muscle, fast twitch 1): single-cell sequencing (PMID 30018341)
- Sst (somatostatin): single-cell sequencing (PMID 30018341)
- Ntn1 (netrin 1): single-cell sequencing (PMID 30018341)
- Sstr2 (somatostatin receptor 2): single-cell sequencing (PMID 30018341)

Cell type: Rheaume et al.Nat Commun.30, Retina
Cell Ontology: CL:0000740
Papers: Single cell transcriptome profiling of retinal ganglion cells identifies cellular subtypes. Nature communications 2018 (PMID 30018341)
